Disease: Familial episodic pain syndrome with predominantly upper body involvement
Species: Homo sapiens
Database: Orphanet rare diseases and associated genes
Description: A subtype of familial episodic pain syndrome characterized by episodes of severe debilitating pain mainly affecting shoulders, thorax and arms (occasionally radiating to the abdomen and legs), triggered by fasting, fatigue, cold temperatures or physical exercise, which last for 60-90 min and respond poorly to conventional analgesia. Intense pain episodes are accompanied by dyspnea, tachycardia, sweating, generalized pallor, peribuccal cyanosis, and stiffness of the abdominal wall and are followed by a period of exhaustion and somnolence.
Identifier: ORPHA:391389
Parent terms: is a Familial episodic pain syndrome

Associated genes (1):
- TRPA1 (transient receptor potential cation channel subfamily A member 1): disease-causing germline mutation(s) (gain of function), PMID:20547126
